Organism: Saccharomyces cerevisiae S288C
Source: Saccharomyces Genome Database phenotype annotations

Genes whose perturbation gives this phenotype (3):
- MPF1 (Mpf1p): null, classical genetics, elevation in the average number of peroxisomes in the null mutant relative to wt when grown on oleic PMID:40175596
- PIP2 (oleate-activated transcription factor PIP2): null, classical genetics, decreased peroxisomal number and volume relative to wt when cells are grown in medium containing ole PMID:8670793
- TOG1 (Tog1p): null, classical genetics PMID:24998441

Phenotype: peroxisomal morphology: abnormal (oleic acid)
Parent terms: is a peroxisomal morphology: abnormal
